lupus erythematosus
Homo sapiens, Harmonizome dataset DISEASES Text-mining Gene-Disease Association Evidence Scores

Set type: disease
Association: gene-disease associations from automated text-mining of biomedical literature
Measurement: association by text-mining

Genes (931):
APOH TNFSF13B TRIAP1 TRIM21 CD4 CD79A IRF5 SNRNP70 RO60 TLR7 TLR9 C4A F3 CYCS H2AC20 H2AC19 H2AC18 FCGR2A CD40LG FCGR2B TNF CR1 CRP STAT4 F2
C3 IFNA1 TREX1 FOXP3 HLA-DRB1 PTPN22 ALB BLK CD40 CD19 PROS1 CDR1 CTLA4 IL10 IL2 IL6 BANK1 PDCD1 SLK SNRPD1 PRTN3 C1S TNFRSF1B TNFAIP3 C1R
FCGR3B DNASE1 ICAM1 ANXA5 C1QA SNRPA CD86 FASLG TNFSF4 CCL2 CD80 MPO CD70 HMGB1 CD5 TGFB1 HSPG2 PHRF1 F5 IL31RA CD69 SERPINC1 CD22 F8 TNIP1
IL2RA THBD CD27 CFP FAM167A NT5C MX1 IL1B VCAM1 CALR PRL CXCL10 IRF7 PXK IL17A IL21 CD276 FCRL3 VWF PTPN12 IGLV7-43 CXCR3 BMAL2 LYN HLA-C
COX5A PTPRD ITGAM CXCR5 SSB PLG IL18 FCGR3A FN1 DNMT1 C1QB TLR3 HLA-A IL4 HNRNPDL PCNA SELE STAT1 HLA-B C5AR1 C1QC ADAMTS13 IGHV4-39 HNRNPC THY1
TNFRSF13C IFNG SYK LYZ AIM2 TRAC WDFY4 SLC15A4 TLR4 CLEC4C BCR CD68 COL7A1 B2M ITGAL PTPN11 IGHV3-9 ACE CDR2 CD1D TNFRSF12A CR2 CENPB H2AC17 LCN2
IL1RN H2BC26 H2BC18 POMC BLTP3A H2AC11 H2BC1 H2BC9 H2BC5 HLA-DQA1 CD180 ETS1 IFIH1 HSPD1 H2BC4 H2BC7 MIR146A H2AC7 H2AC14 H2AZ2 H2AB2 MACROH2A2 H2AB1 H2AJ H2AC12
APCS TNFRSF1A H2AC4 H2AC8 CD247 MYD88 IFI16 BABAM1 TYK2 SP100 CD44 HLA-DRB4 LY6E CD72 TLR8 IL1A MACROH2A1 PYHIN1 IFNAR2 UBE2L3 UNC93B1 IGHV4-34 MERTK SIGIRR TBX21
LTF IFIT1 HLA-DRB5 SERPINF2 F12 NLE1 RNASEH2A CD38 IRAK1 POLR3D CXCL9 CXCL13 LY9 IL7R CSF2 SDC2 SERPING1 SH2D1A HLA-DQB3 TOP1 IRF3 LCK CD55 CAMK4 TSPO
VDR GNS PROCR GZMB SPP1 HNRNPA2B1 SPG7 SAMHD1 SELP CFB PADI4 SLAMF1 MNDA FTH1 MIF CREM PIGN RC3H1 PTPN3 CFH CD34 MBL2 CCR5 SNRPC AICDA
GAS6 IKZF1 IGHV3-30 HSP90AA1 TRAF1 FCGR1A HLA-DPB1 TLR2 TNFRSF13B FTL INSR CABIN1 DNMT3B ALPL IL18BP ALPG ALPP SLAMF6 GRIN2A CD59 DSG3 CXCL12 TNFRSF18 ENO1 RPL7
APOA1 SULT2A1 NAT2 ENPEP CMKLR1 FBXL20 PPBP CARD17P LGALS8 FCN3 HSPA4 HARS1 MRAP LPP CTSG AXL CD226 CASP3 NCAM1 MFGE8 CFI XKR6 STAT3 ESR1 IL16
PIGG FCGRT LTA CD1C FOXG1 PLAT SIK1 CLU ICOS OAS1 MAP4K3 BTK PRF1 LAIR1 CCR7 DSG1 MMP9 ADA ITFG2 INS ZNF423 C2 TNFRSF21 CD83 AQP4
PARP1 TMEM39A OASL MEFV NCF2 LRRC18 HEBP2 CENPV RTL6 EXO1 CAT SOD2 IFNAR1 MYDGF TSBP1 MECP2 ELANE TG NR3C1 FCN2 CCR2 IFNK IL23R C4B WAPL
CNTN5 CFD CD48 GATA3 ISG15 TRAF6 TNFSF12 IL6R OAS2 GSTA3 CD244 CSF1 GSTA2 GSTA4 RIGI SIGLEC1 ERVW-1 PTPRC KLRC2 FCER1G GSTA1 IRF1 CD36 IFNB1 RNF112
TNFRSF17 ACSL1 RASGRP1 PLA2G1B CD84 NPHS1 CD46 HLA-E IL22 FLRT2 PPIG PPP2CA MPV17 SCARB2 NUCLEOLIN COIL MEPCE IRF4 RARRES2 RNASE1 TARS2 HSP90AB1 PIGA CCL5 DNTT
ACTB TNFSF10 MMP3 TRIM68 H3-3A H3-3B TPMT FYN IFNA17 DDX19B HLA-DQB1 ANXA2 REL C3AR1 TLR5 WHR1 VSIG2 OR2H2 TMEM187 LRRC20 OR8D4 LBH TMEM131L DXO ITGAX
LEP F7 SAA1 NECTIN2 DNASE1L3 KLHL12 H3-7 CAMP ACTG1 TYRO3 HLA-DMA NLRP3 MTHFR BTLA DYNC1I2 ANXA11 IGHV3-43 ANKS1A ERV3-1 INPP5D TRADD IFNA21 LILRB1 SCARB1 LYSMD1
KLK1 NELFCD HOXC4 CASP8 SRC HP TBC1D10C NFKBIA HPR SYNPO KLRC1 HEXIM2 IFRD2 COL17A1 CDSN APOB MASP2 GZMA AKT1 NFKB1 CMTM4 SELPLG CCR6 FOXJ1 HBA2
CD93 BTNL2 RASGRP3 MTOR CXCL8 VWDE PEPD TFRC IFNGR1 PLA2R1 HERC3 SERPIND1 ITGA2 GOLGA4 GSK3B FBLL1 TRAF2 TF RNASEH2B TPO SERPINE1 SOCS1 IGLV8-61 CLEC17A KIR2DL1
BST2 GNRH1 COG2 CD79B CORO1A IL12B PON1 IMPDH1 NPHS2 NLRP1 TRIM49 GPX4 YY1 IL27RA S100A8 KIR3DL2 CABP2 AGER ADAR ITGA4 TP53 GPX1 RAVER2 AIRE IFNA2
TRAF3IP2 EEA1 SELL MCAM H2AC13 H2AC16 H2AC15 SLC22A4 IL15 RPF1 IDO1 H4C3 H4C2 H4C1 H4C6 H4C12 H4C9 H4C8 H4C4 H4C5 H4C15 H4C11 RETREG1 CERT1 KNG1
H4C14 MAN2A1 CCL3L1 H4C13 JUN GOLGA3 H4C16 TNFSF13 IGHV5-51 SFPQ MBD4 SERPINB8 SRSF5 MIR3187 P2RX7 NBPF10 GRIN2B ZBP1 BTNL3 BTNL8 FADD ABCB1 CCL3 CYP2C19 AOC3
RANBP10 TNFRSF6B RPS20 HNRNPA1 SCO1 ITGB2 GPX5 KLRK1 LMNB1 UBE2E1 NOS3 CD24 FLG TADA1 PEX5L TAFA2 KLHL7 AIMP1 TNPO3 LAMP1 TNIP2 OAS3 NCR1 APOL1 ATG5
HSPA8 IL10RA RIPK1 XXYLT1 XRCC6 PIK3CG CYP2B6 CDKN2C LGALS9 WDR11 TIMP1 DNMT3A TIA1 IFI44 PTPRO DCLK3 SP1 CYP2D7 TMPO AMH ILF3 PIP4K2C BPI UBR3 RAG1
OAT MUC20 PTGS2 BCL2 TET3 UBE2D1 CLTA CYP2D6 SLAMF7 LAIR2 ATF6B MMP2 HMGB2 CSN1S1 NUMA1 SH2D2A CCR1 PXMP4 DECR1 B3GAT1 SSRP1 DHODH METTL16 OR10K1 CNPY3
CXCL16 GAD2 KLKB1 PIGM SLC3A2 PRRC2A VAV1 MBP IL36A SLU7 MYO9B FCHSD2 HDAC9 CFHR5 PGM3 PTDSS2 ATP5PO STAT6 RAG2 CCRL2 TFG EYS TCN2 STAT2 PDE4C
CFHR4 FAM78B PRKAR2B TRIM22 LPA SF1 CCL21 BCL2L1 F9 CCL13 NGF LAMB2 VSTM1 PTH KIR2DL3 CD163 CHST11 IFI27 OR13C4 PIK3C2A HCFC1 HSPA14 TMEM11 DUT CCL19
MAP4K2 SEBOX TYROBP PTPA SNRPD2 SIRPG MPL TGFB2 IGKV3-15 LCP2 CAVIN2 HNRNPA3 CA2 CDHR5 CP IFNGR2 PIGF PSMA4 HAVCR1 JAZF1 CBLIF RORC IFIT3 HBA1 MAVS
PRLR HLA-DQA2 SLCO1A2 SRRM1 LMOD2 PTK2B CBL CENPQ TNFRSF11B TARS1 PRKDC RSPH6A FOS NRP1 GAPDH BBOX1 LARP7 HSP90B1 S100A9 SERPINA1 MIR21 TGM4 TSPYL2 KTN1 BEND3
THPO HMOX2 ESR2 MICA KDELR1 NOS2 NOD2 BGLAP ATP6V1G2 KRT15 AP1M1 CD7 MICB ERAP1 IL2RB JCHAIN PGM1 PTMS REN PF4 MED14 TFPI UST RSBN1 CTSC
BCL6 IGLC3 SEMA3A GSTM1 ITGA2B IFNLR1 LGALS1 CFHR1 SARDH SLC6A7 SDC1 SH3BGRL3 TBATA CENPT PPM1H FCRL4 CD74 DEFA3 GADD45A MN1 NLN CX3CR1 GOLGB1 CST3 ANAPC11
LILRA1 OR10T2 ITGB1 TGS1 FCN1 KIF5A MASP1 IRF8 TSPAN33 JAK2 DNAH8 ZBTB2 PDCD1LG2 S100B CCL17 SNRPN IFI44L KPNA1 EGR2 GSTT4 GSTT1 CADPS AVP NAMPT IL4R
APOE COL2A1 MMP1 PPT1 KLRD1 LPL KIR2DL2 GLB1 AARS1 RFX1 GTF2F1 VEGFA CENPS CDKN1A ZBTB20 TREM1 CORO1B PGF OR10K2 MARCO MIR31 ACTN1 CLEC16A APOL3 SNRPA1
TREX2 SEPTIN2 IVL TANC1 PLSCR1 UMOD HMGB3 FCER1A SNRNP200 EMCN CHSY1 OR2Y1 RNASE7 ATP12A ATP4A GBP1 MAP9 ANXA1 SRGN PDE4B CCL1 PDE4A CCL27 CCR4 HAS2
CCR8 FES GNLY CD8B S100A7 HNMT CD2AP NID1 HSPB7 DEK OR6B2 TNXB HLA-G TNXA H1-5 GPI ADAMTSL1 RIPK2 ICA1 DDX6 IRF2 STXBP6 PTTG1 ADSL ELF1
GMIP ITPR3 FYB1 CAST ARID5B SEC61G RUNX1 KIF20B LDLR CENPC MDGA2 RABGAP1L H1-1 EIF3C TNFRSF4 KLRB1 NFAT5 CD8A KIAA0319L TRIM5 TTC34 MMEL1 XRCC4 RBM23 HLA-DQB2
EXOC4 IRAK4 B3GNT1 CHI3L1 TNFSF18 PSIP1
